Organism: Homo sapiens
Source: Enrichr library UK Biobank GWAS v1
Set type: genes mapped to variants associated with a trait
Resource: https://www.ukbiobank.ac.uk/tag/gwas/

Genes (354):
ACSL3, ACSM2A, ADAM29, ADAMTS3, AGBL1, AGTPBP1, AKAP1, AKAP14, AKR1E2, ALKAL2, ANO4, ANXA6, AP5B1, AR, ARAP2, ARHGAP15, ARHGEF10, ARHGEF6, ARHGEF7, ARIH1, ARPP21, ATP10A, ATP6AP1L, ATXN1, AVPI1,
BCOR, BICRAL, BLID, BMPER, BMPR1A, BPI, BRCA1, BSPH1, C10orf120, C12orf75, C16orf96, C3orf38, C4orf33, C8orf17, CA10, CACNA1D, CACNA1E, CACNA2D3, CACNA2D4, CASP3, CBLN4, CCDC66, CCDC85A, CCNG1, CCSER2,
CD109, CDH9, CDHR3, CDIN1, CDK14, CDK17, CDKAL1, CDKL4, CELF4, CEMIP2, CFAP100, CHM, CHODL, CHRM5, CLEC16A, CLNK, CMIP, CNBD1, CNTNAP2, CNTNAP5, COL11A1, COL5A2, CPE, CPVL, CPXCR1,
CSNK2A3, CST2, CT83, CTAGE1, CTNNA3, CUBN, CWC22, CYLC2, DCC, DCLK2, DCN, DCPS, DCUN1D5, DGKB, DHRS2, DHX35, DIP2C, DIPK2B, DISP1, DLEU7, DLL1, DMRT2, DNER, DOK5, DPP6,
DTWD2, DYM, EDEM1, EEA1, EFHC2, EHMT1, ELF1, ELOVL5, ENPP1, ERBB4, ESX1, ETV1, EXOC1, EXOC2, FABP5, FAF1, FAM135A, FAM161A, FAM181B, FAT3, FAT4, FAXC, FGFR2, FHIT, FHL5,
FOSL2, FSCB, FYB2, FZD8, GALNT12, GALNT2, GALR1, GDF6, GOLGA7, GPD2, GPR146, GPR22, GPR82, GPRIN3, GRM7, GRM8, GTSCR1, GUCA2B, HBS1L, HDAC4, HDAC9, HHEX, HMGB3, HMGN5, HMHB1,
HNRNPL, HSF2BP, HUNK, IBTK, ID2, IGSF1, IL13RA2, IL17REL, INTU, JPH3, JPT1, KANSL1, KAT6B, KATNAL1, KCNH2, KCNJ3, KDR, KIF26B, KIF2B, KLHL4, LAMA2, LAMP2, LHFPL6, LINC02911, LINC02914,
LINGO2, LMNTD1, LRATD1, LRBA, LRFN5, LRP1B, LRRN1, MACROD2, MAGI1, MAGI2, MAK, MAOA, MAP1B, MARCHF8, MBL2, MBNL1, MDH1B, MECOM, MEGF11, MEIS1, MGAT5, MICAL2, MIGA1, MMP16, MPPE1,
MRPL36, MRPL39, MTA3, MTHFS, MTR, MXRA5, MYO9A, MYOF, MYT1L, NAALADL2, NAP1L3, NARS2, NCAM2, NEDD4L, NKAIN2, NKAIN3, NLGN3, NLGN4X, NPAS3, NPLOC4, NRP2, NRXN1, NSUN2, NTM, NTMT1,
NTRK3, NUFIP1, NUP210, NWD2, OLIG2, OR13G1, OR6C75, OR6K3, OXR1, PALM2AKAP2, PCDH15, PCDH17, PCDH9, PDGFD, PDHA2, PDK3, PDS5B, PELI1, PFKP, PHF8, PKN2, PLEKHA2, PLEKHM3, PODNL1, PPM1A,
PRMT6, PRR32, PRSS55, PRTFDC1, PSAPL1, PSG2, PTK2, PTPRT, QKI, RAB3C, RAI1, RALGAPA2, RBL1, RDH14, RNF212, RREB1, RSPO3, RTN1, RUNX1, SACK1D, SATB1, SCML4, SCRT2, SDK1, SEL1L2,
SGCG, SH3BGRL, SI, SLC22A2, SLC25A17, SLC2A14, SLC35B3, SLC35F3, SLC4A10, SLC4A3, SLC4A4, SLC6A11, SLC6A2, SLMAP, SMC2, SMCO4, SMOC1, SNCAIP, SOX5, SP100, SP2, SPHKAP, SPICE1, SPOCK1, SPR,
ST6GALNAC3, STARD5, SULF2, SYCP1, TAFA5, TBC1D14, TBL1XR1, TBXAS1, TCL1B, TCP11, TDRD15, TENM1, TENM3, TENT5A, TENT5D, TET2, TEX11, TFAM, THADA, THSD4, THSD7A, TIAM2, TJP1, TLE3, TLK1,
TMEM132C, TMEM182, TMPRSS12, TNPO1, TRHDE, TRIM61, TRIP10, TRPM3, TSBP1, TSC22D2, TSPAN9, UBAP1L, UBE2NL, UBR1, UBR4, UMAD1, USH2A, VCX, WDR64, WNT5A, XPR1, ZBBX, ZCCHC8, ZFAT, ZMAT4,
ZMYND11, ZNF423, ZNF521, ZNF676

Gene list: Sexual interference by partner or ex-partner without consent as an adult 20524
